aromatic-amino-acid:2-oxoglutarate transaminase activity
Nakaseomyces glabratus CBS 138, Gene Ontology annotations

Catalysis of the reaction: an L-alpha aromatic amino acid + 2-oxoglutarate = an aromatic oxo acid + L-glutamate.

Identifier: GO:0008793
Synonyms: aromatic amino acid aminotransferase activity; aromatic amino acid transferase activity; aromatic aminotransferase activity; aromatic-amino-acid:2-oxoglutarate aminotransferase activity
Parent terms: is a amino acid transaminase activity
Aspect: molecular function
Evidence codes: IDA direct assay

Genes annotated directly (1):
- ARO8 (bifunctional 2-aminoadipate transaminase/aromatic-amino-acid:2-oxoglutarate transaminase): enables, IDA PMID:24728193
